Organism: Canis lupus familiaris
Source: Gene Ontology annotations
Aspect: biological process
Evidence codes: IEA electronic annotation

Genes annotated directly (1):
- PRG3 (proteoglycan 3, pro eosinophil major basic protein 2): involved in, IEA

Further genes annotated to more specific terms (1):
- KARS1 (lysyl-tRNA synthetase 1)

GO term: basophil activation
The change in morphology and behavior of a basophil resulting from exposure to a cytokine, chemokine, soluble factor, or to (at least in mammals) an antigen which the basophil has specifically bound via IgE bound to Fc-epsilonRI receptors.
Identifier: GO:0045575
Parent terms: is a granulocyte activation
Child terms with annotated genes: basophil activation involved in immune response (1)
